ZNF572 (zinc finger protein 572)
Homo sapiens, ChEA3 tissue library, hematopoietic

Content: genes co-expressed with the factor in samples of this tissue

Co-expressed genes (300):
RP11-986G18.3, RP11-972K6.1, RP11-248J23.7, RP11-163G10.4, PYY2, RP11-344N17.12, RP4-803A2.2, FBN3, EIF4A1P11, RP4-654H19.2, AKR1E2, RP11-191A15.4, ZNF886P, SOX5P1, KCNQ4, RPL37P25, AC090945.1, KRTAP13-2, RPL23AP55, RP11-90E9.1, RP11-498D10.8, TMEM244, HSPD1P16, RP11-359B20.1, MTCO3P18,
LSM6P2, PDSS1P2, MAP1LC3BP1, NUDT12, TAS2R19, ZAR1L, AC005336.5, CDK20, LL22NC03-23C6.12, AC073410.1, IL17B, AMD1P2, CRPPA, RPS26P4, MED24, GALNT4, ZNF146, XRCC4, RPSAP13, SLC13A2, MTCL1, SNRPFP2, CYP51A1, ILRUN, HROB,
SNX5, MAP7D3, UBQLN2, SUMO2P20, RSL24D1P9, MTCO1P17, VN1R1, HTR3A, FAAH2, AC016700.4, HMGB3, TNFRSF10B, MRM2, RGS20, DPH3P1, TMEM125, AC068831.17, AC073264.6, RPS2P32, FZD7, CCDC183, PRDM11, C3P1, ITM2BP1, POU5F2,
IL26, RPS26P56, RMND5A, TMEM154, CASP3, HARBI1, PSMA5, RP3-403A15.5, SSX7, SEPTIN7P5, TM9SF2, YIPF7, TRMT10A, RP11-778J16.2, GABPB2, SUCLG2, SERINC3, KRT8P15, PGBDF, RP11-378J18.10, TRIML1, RP13-488H8.1, PTPRN2, IL40, RP3-408N23.4,
HELZ, MCCC1, TXNL4B, POLRMTP1, MAN2A2, RP11-571F15.3, GARNL3, HDC, PDCD6IP, RP13-444K19.1, GFPT1, C10orf90, PTPN4, NDUFAF4, ZNF16, BPNT1, AC108925.1, SPATS2L, TSSK3, ATP6V1G1P7, RPL23AP58, RP11-79L9.2, VAX1, CSF2RB, IQCH,
GALNT1, GID8, RP11-306I1.1, ALDH9A1, ZNF280B, RYBP, RPL32P31, SUMO2P6, GLIPR1L1, MIX23P5, RP11-534L6.3, TOMM20P1, MS4A2, ANKRD37, IMPG2, AL109923.1, RP11-555H23.1, RP5-1121H13.1, RPA1, ALDH1A1, CYP51A1P2, ORAI1, FAM229A, ALG9, OSTCP4,
ZNF83, CFAP20, IFNGR1, CYP4Z2P, NPIPB6, RP4-641G12.4, INSYN2B, RP11-211A18.2, CEP57L1P1, YAF2, ZBTB26, FRRS1, ATMIN, FOXL2, EMSY, PPP1R3D, CTNNBL1, RP11-484D2.3, BTF3P8, CYB561D2, DTWD2, ZBED4, KLHDC10, NUPR2, KHDC4,
GPR32, DHRS9, CCDC91, RPL23AP38, RP11-72H11.1, RP11-748H22.1, ACOT8, ATG4B, CFAP144, SLC15A3, ASXL2, AFAP1L2, RP11-115C21.4, TRBVA, AC011043.1, RPLP1P11, GS1-124K5.7, MESD, BCAS2P2, XAB2, NECAP1, SETP7, MYH16, GLOD5, PPIP5K2,
BTF3P12, IKBKE, RBM18, CANT1, ACRV1, ZNF587, RALGAPB, PCNT, CAB39, SEC22B, BORA, LMTK2, GDI2P2, GLRXP3, RPS23P2, CTD-2290C23.1, CEP57L1, AC002398.9, CASQ2, LYAR, TRAV8-3, ABLIM1, GXYLT2, PSMA3, ATM,
CAND1, BMS1P15, BCDIN3D, TTC39B, BEX5, RP11-122G18.9, TXK, RP11-676M6.1, SPIN4, DEDD2, AVL9, SLC10A5, ANGPT2, TASP1, TP53TG3B, UBASH3A, TMX3, ZNF407, TNIK, AIFM1, CTD-2006C1.13, SLC16A2, SRRM1P2, NEMP2, C2orf80,
SCEL, ZNF708, ARPP19, PRCP, SMARCA1, AC110615.1, ASPHD2, PRRT1, RBM14-RBM4, ZNF681, UGP2, FAM76B, CLIP4, RPL23AP69, ACSL3, CTD-2515H24.1, RIN2, PPM1H, SYT4, FBXO11, PHYH, RPL41, KB-1582A10.1, RP11-368M16.6, CYP51A1P1,
TMX1, LEMD1, DCLRE1C, CELF2, PLA2G4F, RAD51B, ENPP7P1, UBE2Q2P1, RP11-673D15.7, SLC35F5, HMGN2P28, PRTFDC1, PARP16, KLHL23, RP11-209A2.1, AC115617.2, RPL19P11, RP11-569G9.7, RP11-563H6.1, BIN2P1, RP11-333A23.1, PRKAR1A, ORMDL1, PATL1, AREL1
